# coreceptor

Organism: Homo sapiens
Source: Harmonizome dataset GeneRIF Biological Term Annotations
Set type: biological term
Association: gene-biological term associations from literature-supported statements describing functions of genes
Measurement: association by literature curation

Genes (124):
- CFL1 (cofilin 1)
- TLR1 (toll like receptor 1)
- F8 (coagulation factor VIII)
- SUMO1 (small ubiquitin like modifier 1)
- LDLR (low density lipoprotein receptor)
- NFATC1 (nuclear factor of activated T cells 1)
- CD55 (CD55 molecule (Cromer blood group))
- TLR6 (toll like receptor 6)
- IL7 (interleukin 7)
- CD14 (CD14 molecule)
- PTK2 (protein tyrosine kinase 2)
- SERPINA1 (serpin family A member 1)
- APOBEC3G (apolipoprotein B mRNA editing enzyme catalytic subunit 3G)
- EGFR (epidermal growth factor receptor)
- LRP6 (LDL receptor related protein 6)
- DVL2 (dishevelled segment polarity protein 2)
- SRC (SRC proto-oncogene, non-receptor tyrosine kinase)
- KLRK1 (killer cell lectin like receptor K1)
- SCARB1 (scavenger receptor class B member 1)
- FGF23 (fibroblast growth factor 23)
- KLRF1 (killer cell lectin like receptor F1)
- LRP1 (LDL receptor related protein 1)
- IL15 (interleukin 15)
- YY1 (YY1 transcription factor)
- UNC5B (unc-5 netrin receptor B)
- PLAT (plasminogen activator, tissue type)
- FCGR3B (Fc gamma receptor IIIb)
- FZD5 (frizzled class receptor 5)
- FZD4 (frizzled class receptor 4)
- UNC5C (unc-5 netrin receptor C)
- LMAN1 (lectin, mannose binding 1)
- CTNNB1 (catenin beta 1)
- GPR15 (G protein-coupled receptor 15)
- CCL3 (C-C motif chemokine ligand 3)
- BAMBI (BMP and activin membrane bound inhibitor)
- HAVCR2 (hepatitis A virus cellular receptor 2)
- CCL4 (C-C motif chemokine ligand 4)
- CD4 (CD4 molecule)
- BCAR1 (BCAR1 scaffold protein, Cas family member)
- SCART1 (scavenger receptor family member expressed on T cells 1)
- BGN (biglycan)
- NGF (nerve growth factor)
- MBL2 (mannose binding lectin 2)
- IKBKB (inhibitor of nuclear factor kappa B kinase subunit beta)
- TLR2 (toll like receptor 2)
- CD8A (CD8 subunit alpha)
- CMKLR1 (chemerin chemokine-like receptor 1)
- NCR1 (natural cytotoxicity triggering receptor 1)
- EPHA2 (EPH receptor A2)
- PPARG (peroxisome proliferator activated receptor gamma)
- TMEFF1 (transmembrane protein with EGF like and two follistatin like domains 1)
- RTN4RL1 (reticulon 4 receptor like 1)
- BTLA (B and T lymphocyte associated)
- CCR3 (C-C motif chemokine receptor 3)
- NCOR1 (nuclear receptor corepressor 1)
- TRA (T cell receptor alpha locus)
- CALR (calreticulin)
- SORT1 (sortilin 1)
- CEACAM1 (CEA cell adhesion molecule 1)
- FPR2 (formyl peptide receptor 2)
- DEFB103B (defensin beta 103B)
- FREM1 (FRAS1 related extracellular matrix 1)
- TNFSF13B (TNF superfamily member 13b)
- LRP5 (LDL receptor related protein 5)
- MET (MET proto-oncogene, receptor tyrosine kinase)
- GDNF (glial cell derived neurotrophic factor)
- MYD88 (MYD88 innate immune signal transduction adaptor)
- TNFSF13 (TNF superfamily member 13)
- ZBTB7B (zinc finger and BTB domain containing 7B)
- IL1R1 (interleukin 1 receptor type 1)
- CMKLR2 (chemerin chemokine-like receptor 2)
- APOE (apolipoprotein E)
- RTN4R (reticulon 4 receptor)
- IFNG (interferon gamma)
- CXCR4 (C-X-C motif chemokine receptor 4)
- SDC1 (syndecan 1)
- CXADR (CXADR cell adhesion molecule)
- NRP1 (neuropilin 1)
- SDC3 (syndecan 3)
- RGMA (repulsive guidance molecule BMP co-receptor a)
- CLEC7A (C-type lectin domain containing 7A)
- WNT3A (Wnt family member 3A)
- KDR (kinase insert domain receptor)
- TGFBR3 (transforming growth factor beta receptor 3)
- PILRA (paired immunoglobin like type 2 receptor alpha)
- CD44 (CD44 molecule (IN blood group))
- HSPA5 (heat shock protein family A (Hsp70) member 5)
- TF (transferrin)
- CD81 (CD81 molecule)
- JUN (Jun proto-oncogene, AP-1 transcription factor subunit)
- CCR5 (C-C motif chemokine receptor 5)
- NGFR (nerve growth factor receptor)
- RTN4 (reticulon 4)
- TOX (thymocyte selection associated high mobility group box)
- MCFD2 (multiple coagulation factor deficiency 2, ER cargo receptor complex subunit)
- KL (klotho)
- FCRL1 (Fc receptor like 1)
- ANXA6 (annexin A6)
- NFKB1 (nuclear factor kappa B subunit 1)
- TLR4 (toll like receptor 4)
- RIGI (RNA sensor RIG-I)
- CD244 (CD244 molecule)
- TNFRSF13B (TNF receptor superfamily member 13B)
- TGFB1 (transforming growth factor beta 1)
- CD160 (CD160 molecule)
- CXCR3 (C-X-C motif chemokine receptor 3)
- ACVR2B (activin A receptor type 2B)
- SIGLEC5 (sialic acid binding Ig like lectin 5)
- MAG (myelin associated glycoprotein)
- LGALS3 (galectin 3)
- WNT5A (Wnt family member 5A)
- IL18 (interleukin 18)
- CCR2 (C-C motif chemokine receptor 2)
- SERPINB4 (serpin family B member 4)
- F5 (coagulation factor V)
- HDAC3 (histone deacetylase 3)
- NRP2 (neuropilin 2)
- NODAL (nodal growth differentiation factor)
- CD8B (CD8 subunit beta)
- CRIPTO (cripto, EGF-CFC family member)
- ICAM1 (intercellular adhesion molecule 1)
- APOBEC3F (apolipoprotein B mRNA editing enzyme catalytic subunit 3F)
- PIK3CG (phosphatidylinositol-4,5-bisphosphate 3-kinase catalytic subunit gamma)
- HSP90AA1 (heat shock protein 90 alpha family class A member 1)
